Relations of Homo sapiens NDEL1 in curated interaction databases, through Pathway Commons

NDEL1 interacts with ABI3 (IntAct/BioGRID) [PMID 32296183]; ACTB (BioGRID) [PMID 30217970]; AIMP2 (IntAct/BioGRID) [PMID 25416956]; AKAP9 (BioGRID) [PMID 30217970]; ANK2 (IntAct/BioGRID) [PMID 17043677, 31413325]; ANK3 (IntAct) [PMID 31413325]; ANKRD26 (IntAct/BioGRID) [PMID 28514442, 33961781]; AP4E1 (BioGRID) [PMID 33961781]; APP (BioGRID) [PMID 21832049]; ARIH1 (BioGRID) [PMID 33961781]; BCAS2 (IntAct/BioGRID) [PMID 28514442, 33961781]; BLOC1S2 (IntAct) [PMID 31413325]; BLZF1 (IntAct) [PMID 32296183]; BMI1 (IntAct/BioGRID) [PMID 25416956]; BORCS6 (IntAct/BioGRID) [PMID 26186194, 28514442, 32296183, 33961781]; BRK1 (IntAct/BioGRID) [PMID 31413325, 32296183, 32814053, 33961781]; BUB1 (IntAct) [PMID 17600710]; C4orf50 (IntAct) [PMID 31413325]; CAAP1 (IntAct) [PMID 31413325]; CASK (BioGRID) [PMID 30217970]; CCDC18 (IntAct/BioGRID) [PMID 28514442, 33961781]; CCDC183 (IntAct/BioGRID) [PMID 26186194, 28514442, 33961781]; CCDC88A (IntAct/BioGRID) [PMID 17043677, 31413325]; CCHCR1 (IntAct/BioGRID) [PMID 25416956, 28514442, 29892012]; CCSER1 (IntAct/BioGRID) [PMID 17043677, 28514442, 31413325, 33961781].
NDEL1 interacts with CCSER2 (IntAct/BioGRID) [PMID 17043677, 28514442, 31413325, 33961781]; CDC42 (IntAct/DIP) [PMID 19492042]; CDK1 (IntAct) [PMID 16682949]; CDK5 (BioGRID/HPRD) [PMID 11163260, 12796778]; CENPF (IntAct/BioGRID) [PMID 17043677, 17600710, 31413325]; CEP128 (IntAct/BioGRID) [PMID 26638075]; CEP135 (IntAct/BioGRID) [PMID 26638075, 28514442, 31413325, 33961781, 34079125]; CEP152 (IntAct/BioGRID) [PMID 26638075]; CEP170 (IntAct/BioGRID) [PMID 17043677, 31413325]; CEP55 (BioGRID) [PMID 30217970]; CEP63 (IntAct/BioGRID) [PMID 17043677, 31413325]; CHAT (IntAct) [PMID 32814053]; CLPX (IntAct/BioGRID) [PMID 28514442, 33961781]; CLVS2 (IntAct) [PMID 32296183]; CTR9 (IntAct/BioGRID) [PMID 26496610]; CWF19L2 (IntAct/BioGRID) [PMID 25416956]; DCTN2 (BioGRID) [PMID 14970193]; DDIT4L (IntAct) [PMID 32296183]; DISC1 (BIND/IntAct/DIP/BioGRID/HPRD) [PMID 12506198, 12812986, 14962739, 17043677, 20880836, 28514442 and 4 more]; DIXDC1 (IntAct/BioGRID) [PMID 17043677, 28514442, 31413325, 33961781]; DTNB (IntAct/BioGRID) [PMID 25416956]; DYNC1H1 (BioGRID/HPRD) [PMID 11163259, 11163260, 14970193, 18784752]; DYNC1I1 (IntAct/BioGRID) [PMID 14970193, 19927128, 22159412, 31815665]; DYNLL1 (BioGRID) [PMID 30217970, 33961781, 35271311]; DYNLL2 (BioGRID) [PMID 35271311].
NDEL1 interacts with DYNLT1 (BioGRID) [PMID 26638075]; DYRK2 (IntAct/BioGRID) [PMID 32707033]; EGLN3 (BioGRID) [PMID 26972000]; EVI5 (IntAct/BioGRID) [PMID 28514442, 33961781]; FBXW5 (IntAct/BioGRID) [PMID 28514442, 33961781]; FGFR3 (IntAct) [PMID 32814053]; FTL (IntAct) [PMID 31413325]; FXR2 (BioGRID) [PMID 30217970]; GATA4 (BioGRID) [PMID 35182466]; GIT1 (IntAct) [PMID 31413325]; GOLGA2 (IntAct/BioGRID) [PMID 25416956]; GRIPAP1 (IntAct/BioGRID) [PMID 28514442, 33961781]; GSN (IntAct) [PMID 32814053]; HRAS (IntAct) [PMID 32814053]; IMMT (IntAct/DIP/BioGRID) [PMID 20880836]; KALRN (IntAct/BioGRID) [PMID 17043677, 31413325]; KATNA1 (BioGRID) [PMID 16203747]; KATNB1 (BioGRID) [PMID 16203747]; KIF19 (BioGRID) [PMID 30217970]; KIF20B (IntAct/BioGRID) [PMID 28514442, 33961781]; KIF2C (BioGRID) [PMID 30217970]; KIF5A (BioGRID) [PMID 30217970]; KIFC3 (IntAct/BioGRID) [PMID 25416956]; KLC4 (BioGRID) [PMID 30217970]; KRT40 (IntAct/BioGRID) [PMID 25416956, 33961781].
NDEL1 interacts with KTN1 (IntAct/BioGRID) [PMID 28514442, 33961781]; LMNB1 (BioGRID) [PMID 19198602]; LNX1 (BioGRID) [PMID 29121065]; LUC7L2 (IntAct/BioGRID) [PMID 17043677, 31413325]; MAGEA11 (IntAct/BioGRID/HPRD) [PMID 16189514]; MAPRE1 (BioGRID) [PMID 35271311]; MBIP (IntAct/BioGRID/HPRD) [PMID 16189514, 25416956]; MED11 (IntAct/BioGRID) [PMID 32296183]; MICAL1 (IntAct) [PMID 31413325]; MIS18A (IntAct/BioGRID) [PMID 17043677, 31413325, 32296183]; MLLT10 (IntAct/BioGRID) [PMID 17043677, 31413325]; MRC2 (IntAct/BioGRID) [PMID 17043677, 31413325]; MTCL1 (IntAct/BioGRID) [PMID 28514442, 33961781]; MTUS2 (IntAct/BioGRID) [PMID 25416956]; MYO5A (BioGRID) [PMID 30217970]; NAP1L5 (IntAct/BioGRID) [PMID 26186194, 28514442, 33961781]; NDC80 (IntAct/BioGRID) [PMID 25416956, 29892012]; NDE1 (IntAct/BioGRID) [PMID 22843697, 24722188, 28514442, 33961781]; NINL (IntAct/BioGRID) [PMID 26638075]; NPTX2 (BioGRID) [PMID 33961781]; NUP214 (IntAct) [PMID 31413325]; NUP54 (IntAct/BioGRID) [PMID 28514442, 31413325, 33961781]; OBSL1 (BioGRID) [PMID 31343991]; ODF2L (IntAct) [PMID 31413325]; OFD1 (IntAct/BioGRID) [PMID 28514442, 33961781].
NDEL1 interacts with PAFAH1B1 (IntAct/BioGRID/HPRD) [PMID 10931877, 11163260, 12796778, 12885786, 14970193, 19622634 and 5 more]; PAFAH1B2 (IntAct/BioGRID) [PMID 17997972, 20360068, 22114287, 26496610, 27173435]; PARD6G (BioGRID) [PMID 30217970]; PARVG (IntAct/BioGRID) [PMID 32296183]; PDZD4 (IntAct) [PMID 31413325]; PICK1 (IntAct/BioGRID) [PMID 32296183]; PKP2 (IntAct/BioGRID) [PMID 25416956, 25910212, 30217970]; PLEKHM1 (BioGRID) [PMID 27777970]; PRC1 (BioGRID) [PMID 30217970]; PRPF19 (IntAct/BioGRID) [PMID 28514442, 33961781]; PSMD7 (IntAct) [PMID 31413325]; PTPN14 (BioGRID) [PMID 27432908]; PTX3 (BioGRID) [PMID 33961781]; PXN (IntAct/DIP) [PMID 19492042]; RBAK (IntAct) [PMID 31413325]; RBM10 (BioGRID) [PMID 30217970]; RBM14 (BioGRID) [PMID 30217970]; RBM5 (BioGRID) [PMID 30217970]; RPA2 (BioGRID) [PMID 30217970]; RPS6KA3 (IntAct/BioGRID) [PMID 28514442]; SCARA3 (BioGRID) [PMID 26186194]; SHTN1 (IntAct/BioGRID) [PMID 28514442, 33961781]; SLAIN1 (BioGRID) [PMID 30217970]; SLC25A43 (IntAct/BioGRID) [PMID 28514442, 33961781]; SMG1 (IntAct) [PMID 31413325].
NDEL1 interacts with SNAP29 (IntAct/BioGRID) [PMID 26186194, 28514442, 33961781]; SNAPC5 (IntAct/BioGRID) [PMID 25416956, 32296183]; SNTA1 (IntAct/BioGRID) [PMID 28514442, 33961781]; SNTB1 (IntAct/BioGRID) [PMID 28514442, 33961781]; SNTB2 (IntAct/BioGRID) [PMID 28514442, 33961781]; SNX6 (IntAct/BioGRID) [PMID 17043677, 31413325]; SSX2IP (IntAct/BioGRID) [PMID 26638075]; STAG1 (IntAct) [PMID 31413325]; SYNE1 (IntAct/BioGRID) [PMID 17043677, 31413325]; SYNE2 (IntAct/BioGRID) [PMID 17043677, 31413325]; TACC3 (IntAct/BioGRID) [PMID 17060449, 32296183]; TCTE1 (IntAct) [PMID 26638075]; TNIK (IntAct/BioGRID) [PMID 32707033]; TPM3 (BioGRID) [PMID 33961781]; TRAF3IP3 (IntAct/BioGRID) [PMID 25416956, 32296183]; TRIM27 (IntAct/BioGRID) [PMID 25416956, 28514442, 32296183, 33961781]; TRIM67 (BioGRID) [PMID 36215168]; TRIM7 (IntAct/BioGRID) [PMID 28514442, 33961781]; TRIOBP (IntAct/BioGRID) [PMID 28514442, 31815665, 33961781]; TUBA1A (BioGRID) [PMID 14970193]; TUBB (BioGRID) [PMID 30217970]; TUBG1 (BioGRID) [PMID 14970193]; TULP3 (BioGRID) [PMID 33187986]; UBQLN1 (IntAct) [PMID 32814053]; USP2 (IntAct/BioGRID) [PMID 25416956, 32296183].
NDEL1 interacts with UTRN (IntAct/BioGRID) [PMID 28514442, 33961781]; VCL (IntAct/DIP) [PMID 19492042]; VPS39 (IntAct) [PMID 31413325]; XPA (IntAct/BioGRID) [PMID 25416956, 32296183]; YWHAE (BioGRID/HPRD) [PMID 12796778, 30217970]; YWHAG (IntAct/BioGRID) [PMID 20936779]; ZC2HC1C (IntAct/BioGRID) [PMID 32296183]; ZFP1 (IntAct) [PMID 31413325]; ZFP62 (IntAct) [PMID 31413325]; ZNF10 (IntAct/BioGRID) [PMID 17043677, 31413325]; ZNF112 (IntAct) [PMID 31413325]; ZNF12 (IntAct/BioGRID) [PMID 32296183]; ZNF17 (IntAct/BioGRID) [PMID 17043677, 31413325]; ZNF175 (IntAct) [PMID 31413325]; ZNF180 (IntAct/BioGRID) [PMID 25416956, 31413325]; ZNF197 (IntAct/BioGRID) [PMID 17043677, 31413325]; ZNF211 (IntAct/BioGRID) [PMID 17043677, 31413325]; ZNF223 (IntAct) [PMID 31413325]; ZNF229 (IntAct) [PMID 31413325]; ZNF230 (IntAct/BioGRID) [PMID 17043677]; ZNF234 (IntAct) [PMID 31413325]; ZNF250 (IntAct/BioGRID) [PMID 32296183]; ZNF254 (IntAct) [PMID 31413325]; ZNF260 (IntAct/BioGRID) [PMID 25416956]; ZNF264 (BioGRID) [PMID 25416956].
NDEL1 interacts with ZNF285 (IntAct) [PMID 31413325]; ZNF3 (IntAct/BioGRID) [PMID 32296183]; ZNF35 (IntAct/BioGRID) [PMID 32296183]; ZNF365 (IntAct) [PMID 16682949]; ZNF417 (IntAct/BioGRID) [PMID 25416956]; ZNF432 (IntAct) [PMID 31413325]; ZNF439 (IntAct) [PMID 31413325]; ZNF445 (IntAct/BioGRID) [PMID 28514442, 31413325, 33961781]; ZNF460 (IntAct) [PMID 31413325]; ZNF461 (IntAct) [PMID 31413325]; ZNF490 (IntAct/BioGRID) [PMID 25416956, 32296183]; ZNF544 (IntAct/BioGRID) [PMID 25416956, 31413325, 31515488]; ZNF548 (IntAct) [PMID 31413325]; ZNF57 (IntAct) [PMID 32296183]; ZNF572 (IntAct/BioGRID) [PMID 25416956]; ZNF599 (IntAct/BioGRID) [PMID 25416956, 32296183]; ZNF607 (IntAct) [PMID 31413325]; ZNF624 (IntAct) [PMID 31413325]; ZNF662 (IntAct/BioGRID) [PMID 31413325, 32296183]; ZNF670 (IntAct) [PMID 31413325]; ZNF707 (IntAct/BioGRID) [PMID 32296183]; ZNF835 (IntAct) [PMID 31413325]; ZNF844 (IntAct/BioGRID) [PMID 25416956, 32296183]; ZNF91 (IntAct/BioGRID) [PMID 17043677].